chemical compound accumulation: decreased (hydrogen peroxide)
Saccharomyces cerevisiae S288C, Saccharomyces Genome Database phenotype annotations

Parent terms: is a chemical compound accumulation: decreased

Genes whose perturbation gives this phenotype (3):
- CAT5 (putative monooxygenase CAT5): overexpression, classical genetics, reduced H2O2 generation in mitochondria from the overexpressor relative to wt, using NADH and succin PMID:28357388
- PMA1 (H(+)-exporting P2-type ATPase PMA1): overexpression, classical genetics, decreased accumulation in the presence of weak acid used to induce ROS production PMID:27730338
- SIP18 (Sip18p): overexpression, classical genetics, decreased accumulation of ROS, after exposure to hydrogen peroxide PMID:22181064
